Organism: Saccharomyces cerevisiae S288C
Source: Gene Ontology annotations
Aspect: biological process
Evidence codes: IGI genetic interaction; IMP mutant phenotype

Genes annotated directly (2):
- MUP1 (Mup1p): involved in, IGI with MUP3 PMID:8893857; IMP PMID:8893857
- MUP3 (Mup3p): involved in, IGI with MUP1 PMID:8893857; IMP PMID:8893857

GO term: methionine import across plasma membrane
The directed movement of methionine from outside of a cell, across the plasma membrane and into the cytosol.
Identifier: GO:1903692
Synonyms: methionine import into cell
Parent terms: is a methionine transport; is a amino acid import across plasma membrane; is a carboxylic acid transmembrane transport
